vascular endothelial growth factor receptor 1 binding
Canis lupus familiaris, Gene Ontology annotations

Binding to a vascular endothelial growth factor receptor 1.

Identifier: GO:0043183
Synonyms: Flt-1 binding; VEGF receptor 1 binding; VEGFR 1 binding
Parent terms: is a vascular endothelial growth factor receptor binding
Aspect: molecular function
Evidence codes: IEA electronic annotation; ISS sequence or structural similarity

Genes annotated directly (2):
- CADM4 (cell adhesion molecule 4): enables, IEA
- VEGFA (vascular endothelial growth factor A): enables, ISS
